Organism: Homo sapiens
Source: Rat Genome Database disease ontology annotations
Evidence codes: IAGP association of genotype and phenotype

Genes annotated directly (1):
- RPL26 (ribosomal protein L26): IAGP from ClinVar; IAGP from OMIM; IAGP from ClinVar PMID:25741868

Disease: Diamond-Blackfan anemia 11
A Diamond-Blackfan anemia that has material basis in heterozygous mutation in the RPL26 gene on chromosome 17p13.1.
Identifier: DOID:0111892
Synonyms: DBA11; RPL26-related Diamond-Blackfan anemia
Parent terms: is a autosomal dominant disease; is a Diamond-Blackfan anemia
